Organism: Canis lupus familiaris
Source: Gene Ontology annotations
Aspect: molecular function
Evidence codes: IBA biological aspect of ancestor; IEA electronic annotation

Genes annotated directly (2):
- ATM (ATM serine/threonine kinase): enables, IEA
- PIK3CA (phosphatidylinositol-4,5-bisphosphate 3-kinase catalytic subunit alpha): enables, IEA

Genes annotated directly: enables, IEA; IBA (7):
PIK3C3, PIK3C2B, PIK3CG, PIK3CB, PIK3C2A, PIK3C2G, PIK3CD

GO term: 1-phosphatidylinositol-3-kinase activity
Catalysis of the reaction: a 1-phosphatidyl-1D-myo-inositol + ATP = a 1-phosphatidyl-1D-myo-inositol 3-phosphate + ADP + H+.
Identifier: GO:0016303
Synonyms: 1-phosphatidylinositol 3-kinase activity; PI3-kinase activity; PI3K; PtdIns-3-kinase activity
Parent terms: is a phosphatidylinositol kinase activity
